ZNF148 (zinc finger protein 148)
Homo sapiens, TFLink, small-scale evidence

Targets (10):
- ADORA2A (adenosine A2a receptor): chromatin immunoprecipitation assay, inferred by curator [GTRD, TRRUST]; PMID 20666933, 29087512, 27924024
- CDKN2A (cyclin dependent kinase inhibitor 2A): inferred by curator [TRRUST]; PMID 29087512, 20230874
- CXCL5 (C-X-C motif chemokine ligand 5): electrophoretic mobility shift assay, inferred by curator [HTRI, TRRUST]; PMID 11559712, 29087512, 22900683
- GAST (gastrin): inferred by curator [TRRUST]; PMID 15613302, 29087512
- IRS2 (insulin receptor substrate 2): chromatin immunoprecipitation assay, electrophoretic mobility shift assay, inferred by curator [GTRD, HTRI, TRRUST]; PMID 22900683, 29087512, 27924024, 19875459
- MMP3 (matrix metallopeptidase 3): chromatin immunoprecipitation assay, inferred by curator [HTRI, TRRUST]; PMID 29087512, 15003528, 19275880, 22900683
- ODC1 (ornithine decarboxylase 1): inferred by curator [TRRUST]; PMID 10448078, 29087512
- RNLS (renalase, FAD dependent amine oxidase): inferred by curator [IntAct_via_DoRothEA, ORegAnno]; PMID 26578589, 25295465, 24234451
- SOX18 (SRY-box transcription factor 18): inferred by curator [TRRUST]; PMID 18496767, 29087512
- VIM (vimentin): inferred by curator [TRRUST]; PMID 12771217, 29087512, 20230874, 17663720
